Organism: Aspergillus nidulans FGSC A4
Source: Gene Ontology annotations
Aspect: biological process
Evidence codes: IEA electronic annotation

Genes annotated directly (1):
- ANIA_04085 (protein phosphatase 2A structural subunit TPD3): involved in, IEA

Further genes annotated to more specific terms (8):
klpA rho3 kin1 ANIA_01335 rho2 ANIA_01099 ANIA_05529 alpA

GO term: establishment or maintenance of cytoskeleton polarity
Any cellular process that results in the specification, formation or maintenance of polarized cytoskeletal structures.
Identifier: GO:0030952
Parent terms: is a cytoskeleton organization; is a establishment or maintenance of cell polarity
Child terms with annotated genes: establishment or maintenance of actin cytoskeleton polarity (6); establishment or maintenance of microtubule cytoskeleton polarity (2)
